Organism: Caenorhabditis elegans
Source: WormBase phenotype annotations

Genes whose perturbation gives this phenotype (1):
- rga-3 (Rho-GAP domain-containing protein): (RNAi) WBPaper00005599

Phenotype: embryos small early emb
Embryos are produced that are less than fifty percent of the size of control embryos.
Identifier: WBPhenotype:0001137
Parent terms: is a small; is a embryonic morphology defective early emb
